# CTD-2620I22.7

Organism: Homo sapiens
Source: miEAA, NPInter mature

microRNAs (1):
- hsa-miR-455-3p
